GO term: oligodendrocyte cell fate specification
Species: Homo sapiens
Database: Gene Ontology annotations
Description: The process in which a cell becomes capable of differentiating autonomously into an oligodendrocyte in an environment that is neutral with respect to the developmental pathway. Upon specification, the cell fate can be reversed.
Identifier: GO:0021778
Parent terms: is a glial cell fate specification; part of oligodendrocyte cell fate commitment
Aspect: biological process
Evidence codes: IEA electronic annotation

Genes annotated directly (1):
- OLIG2 (oligodendrocyte transcription factor 2): involved in, IEA
